# benzoylformate decarboxylase activity

Organism: Pseudomonas aeruginosa PAO1
Source: Gene Ontology annotations
Aspect: molecular function
Evidence codes: IEA electronic annotation

Catalysis of the reaction: benzoylformate = benzaldehyde + CO2.

Genes annotated directly (1):
- mdlC (benzoylformate decarboxylase): enables, IEA

Identifier: GO:0050695
Synonyms: phenylglyoxylate decarboxylase activity
Parent terms: is a carboxy-lyase activity
